Organism: Mus musculus
Source: UniBind robust binding sites (part 3 of 6)
Method: ChIP-seq peaks with a well-placed motif match, within 1000 bases of a transcription start site; from most of the collection's experiments

Genes with a site, most supported first, continued:
Ghr, Fbxo4, Oxct1, Rpl37, Prkaa1, Ptger4, Dab2, Rictor, Lifr, Egflam, Gm16029, Wdr70, Nup155, Cplane1, Nadk2, Lmbrd2, Skp2, Dnajc21, Brix1, Rad1, Npr3, Gm5144, Sub1, Gm49240, Mtmr12,
Drosha, 6030458C11Rik, Cdh6, Cdh10, ENSMUSG00000084873, Gm5468, Myo10, Zfp622, Marchf11, Fbxl7, Ank, Otulinl, Trio, Ropn1l, Gm49208, Marchf6, Cct5, Atpsckmt, Sdc2, Mtdh, Laptm4b, Rpl30, ENSMUSG00000115685, Rida, Pop1,
Stk3, Osr2, Cox6c, Rgs22, Spag1, Rnf19a, Ywhaz, Gm34529, Grhl2, Gm16136, Rrm2b, ENSMUSG00000115249, Gm49312, ENSMUSG00000096567, ENSMUSG00000115525, Azin1, Gm49077, Atp6v1c1, Fzd6, ENSMUSG00000097875, Slc25a32, Dcaf13, Dpys, Lrp12, Zfpm2,
ENSMUSG00000097232, Eif3e, Emc2, Gm10373, Eny2, Nudcd1, Eif3h, Utp23, Rad21, Aard, Med30, Ext1, Samd12, Taf2, Dscc1, Deptor, Mtbp, Mrpl13, Derl1, Tbc1d31, 9130401M01Rik, Zhx1, Gm29394, Atad2, Fbxo32,
Gm15943, Fam91a1, Tmem65, Tyw2, Mtss1, Zfp572, Sqle, Washc5, Nsmce2, Trib1, ENSMUSG00000097493, ENSMUSG00000116498, Gm37947, Pvt1, ENSMUSG00000098998, Cyrib, Efr3a, Kcnq3, Gm27242, Phf20l1, Ndrg1, ENSMUSG00000091412, St3gal1, Zfat, ENSMUSG00000093387,
Col22a1, Ago2, Ptk2, Gm49066, Dennd3, ENSMUSG00000099958, Arc, 4933427E11Rik, Jrk, Them6, Gm17189, Ly6k, ENSMUSG00000101132, Gm37042, Zfp41, Top1mt, Mafa, Zc3h3, Naprt, Eef1d, Tigd5, Gfus, Zfp623, Zfp707, ENSMUSG00000116120,
Ccdc166, Scrib, Puf60, Plec, Grina, Oplah, Sharpin, Maf1, Hgh1, Mroh1, Hsf1, Bop1, Fbxl6, Slc52a2, Adck5, Cpsf1, Vps28, Tonsl, Kifc2, Lrrc24, Zfp251, Zfp7, Gm49527, Rpl8, Zfp647,
1110038F14Rik, Gm35933, Rbfox2, ENSMUSG00000116413, Myh9, Txn2, Eif3d, Cacng2, ENSMUSG00000092375, Nol12, Triobp, H1f0, Gm49544, Ankrd54, Maff, Ddx17, Tomm22, Gtpbp1, ENSMUSG00000116125, Rpl3, ENSMUSG00000105167, Mief1, Tnrc6b, Sgsm3, Mrtfa,
4930483J18Rik, Slc25a17, Rbx1, Ep300, ENSMUSG00000080527, ENSMUSG00000103520, Rangap1, Zc3h7b, Polr3h, Pmm1, Xrcc6, Desi1, Snu13, Ccdc134, Srebf2, Cenpm, Smdt1, Gm20324, Rrp7a, Poldip3, Rnu12, Cyb5r3, Gm49463, A4galt, Bik,
Mcat, Ttll12, Pnpla3, Mir6392, ENSMUSG00000116041, Samm50, Prr5, Phf21b, Nup50, Siral2, Ribc2, Smc1b, Atxn10, Wnt7b, Cdpf1, Gtse1, Pim3, ENSMUSG00000093394, Trabd, 1810021B22Rik, Tubgcp6, Hdac10, Dennd6b, Chkb, ENSMUSG00000079242,
Gm44502, Alg10, Mir7648, Cpne8, Slc2a13, Gxylt1, Yaf2, Zcrb1, Pphln1, Prickle1, Twf1, Ano6, Arid2, Scaf11, Slc38a1, Slc38a2, Gm38144, Rpap3, ENSMUSG00000087397, Rapgef3, Slc48a1, Tmem106c, Kansl2, Ddx23, Ddn,
Prkag1, Kmt2d, Gm49437, ENSMUSG00000116506, Lmbr1l, Tuba1b, ENSMUSG00000116223, Prph, Troap, Gm34284, Spats2, Mcrs1, 1700120C14Rik, Prpf40b, Fmnl3, Tmbim6, Smarcd1, ENSMUSG00000116250, Gm16537, Cox14, Cers5, Lima1, Gm49494, Dip2b, Tmprss12,
Slc11a2, Gm5475, Csrnp2, Dazap2, ENSMUSG00000097093, Mir6961, Acvr1b, Tamalin, A330009N23Rik, Atg101, Eif4b, Spryd3, Zfp740, Espl1, Gm49479, Pfdn5, Myg1, Aaas, Gm36246, Sp1, Map3k12, Tarbp2, ENSMUSG00000052414, Atf7, Mir688,
Hoxc11, Hoxc10, Cbx5, Hnrnpa1, Copz1, Itga5, Pde1b, Naa60, Gm20695, ENSMUSG00000005983, Ift38, ENSMUSG00000103481, Nlrc3, Trap1, Crebbp, Glis2, Coro7, Nmral1, Cdip1, Ubald1, Mgrn1, Nudt16l1, Gm16861, Septin12, Rogdi,
Glyr1, Ubn1, Sec14l5, Nagpa, Alg1, Eef2kmt, Gm41414, Mettl22, Abat, Carhsp1, Usp7, Hapstr1, ENSMUSG00000087982, Grin2a, Atf7ip2, Nubp1, Dexi, Clec16a, Socs1, Snn, Txndc11, ENSMUSG00000076258, Zc3h7a, Rsl1d1, 2610020C07Rik,
Cpped1, Ercc4, Mrtfb, Parn, A930007A09Rik, Ntan1, ENSMUSG00000099314, Pdxdc1, ENSMUSG00000089207, Cep20, Abcc1, Snai2, Ube2v2, Prkdc, Mcm4, Mzt2, Cebpd, Spidr, Yars2, Fgd4, Spag6l, Top3b, Gm49595, Mapk1, Ypel1,
2610318N02Rik, Mir301b, Sdf2l1, Ccdc116, Ube2l3, Hic2, Gm49573, Snap29, Pi4ka, Thap7, Gm49785, Klhl22, B3gnt5, Map6d1, ENSMUSG00000116913, Abcc5, Eif2b5, Dvl3, Gm16618, Ap2m1, Abcf3, Alg3, Eef1akmt4, Eef1ece2, Psmd2,
Clcn2, Polr2h, Ephb3, 2510009E07Rik, 1300002E11Rik, Gm49607, Tmem41a, Liph, Igf2bp2, Gm15651, Dnajb11, Tbccd1, Eif4a2, Lpp, A230028O05Rik, Cldn1, Il1rap, Fgf12, Opa1, Gm26569, Hes1, Atp13a3, Lsg1, Fam43a, Xxylt1,
Acap2, ENSMUSG00000116946, Ppp1r2, Gm46560, Dlg1, Ncbp2, Ncbp2as2, Senp5, Pak2, Wdr53, Fbxo45, Ubxn7, Fyttd1, Rubcn, Lrch3, Iqcg, Rpl35a, Osbpl11, Snx4, Itgb5, Umps, Gm15829, Ccdc14, Hacd2, ENSMUSG00000116840,
Sec22a, Pdia5, Sema5b, Hspbap1, ENSMUSG00000086324, Kpna1, Iqcb1, Eaf2, Golgb1, Gm49599, Polq, Stxbp5l, Ndufb4, ENSMUSG00000084602, Lrrc58, Gsk3b, Cfap91, Adprh, ENSMUSG00000097576, Timmdc1, Poglut1, Igsf11, Lsamp, 4932412D23Rik, Ccdc191,
Qtrt2, Zdhhc23, Gramd1c, Naa50, Atp6v1a, Spice1, Rmp64, Gtpbp8, Atg3, Slc35a5, Tagln3, Nectin3, Dppa2, Cip2a, Dzip3, Ift57, Cd47, Bbx, Cblb, Alcam, Nxpe3, ENSMUSG00000102101, Pcnp, Tfg, Tmem45a,
Gm15839, Nit2, ENSMUSG00000097876, Filip1l, Cmss1, Dcbld2, ENSMUSG00000086827, St3gal6, Cldnd1, Crybg3, Arl6, 4930547E14Rik, ENSMUSG00000089685, ENSMUSG00000064467, Arl13b, Pros1, Gm22769, Epha3, 4930453N24Rik, Zfp654, Cggbp1, Vgll3, Gbe1, Robo1, Nrip1,
Usp25, Gm21816, Btg3, D16Ertd472e, App, Adamts1, Hemk2, Ltn1, Rwdd2b, Usp16, Cct8, B130034C11Rik, Krtap15-1, Tiam1, Sod1, Scaf4, Hunk, Mis18a, Urb1, Eva1c, Cfap298, ENSMUSG00000116607, Son, Gart, Donson,
Gm10785, Itsn1, Cryzl1, Mrps6, Slc5a3, Gm49711, Smim11, Rcan1, Setd4, Dop1b, Morc3, ENSMUSG00000116927, Hlcs, Ripk4, Prdm15, C2cd2, Zbtb21, Scaf8, Gm21926, Tfb1m, 1700102H20Rik, Arid1b, Snx9, Serac1, Gtf2h5,
Tulp4, Dynlt1b, Ezr, ENSMUSG00000023809, Rnaset2a, Gm49673, Cep43, Sft2d1, 4930506C21Rik, Gm49987, T2, Qki, Prkn, Pacrg, Agpat4, Map3k4, 4732491K20Rik, Igf2r, ENSMUSG00000089525, Pnldc1, Mrpl18, Tcp1, Acat2, Wtap, ENSMUSG00000085705,
Afdn, Dact2, Gm34510, Wdr27, 1600012H06Rik, Dll1, Fam120b, Psmb1, Tbp, Pdcd2, Prdm9, Chd1, Rgmb, Lix1, Lnpep, Gm49761, Zfp160, Zfp760, Zfp229, Zfp943, Zfp942, Zfp946, Zfp213, Mmp25, Flywch1,
Gm16275, Mir5125, Elob, Prss41, ENSMUSG00000117488, Kctd5, Pdpk1, Amdhd2, Atp6v0c, Ccnf, Abca3, Abca17, Rnps1, D330041H03Rik, Eci1, Pgp, Pkd1, Tsc2, Nthl1, Zfp598, Noxo1, Gfer, Tbl3, Rps2, Snora64,
Snora78, ENSMUSG00000090101, Msrb1, Meiob, Nme3, Mapk8ip3, Jpt2, Ift140, Cramp1, Telo2, Clcn7, Tsr3, Gnptg, Ube2i, Lmf1, Ciao3, Haghl, Rhot2, Wdr90, Rab40c, Pigq, Capn15, 1700022N22Rik, Rab11fip3, Decr2,
Nme4, Pgap6, Mrpl28, Axin1, ENSMUSG00000117622, Luc7l, Dusp1, Gm50275, Ergic1, Atp6v0e, Bnip1, Gm17382, Phf1, Cuta, Zbtb9, Gm50253, Itpr3, Uqcc2, Fkbp5, 1700030A11Rik, Srsf3, Gm16196, ENSMUSG00000117007, Ppil1, Gm50068,
ENSMUSG00000117592, Mtch1, Pim1, Tbc1d22b, Tmem217, Gm28052, Cmtr1, Ccdc167, ENSMUSG00000117434, Zfand3, Gm50019, Btbd9, Gm50240, ENSMUSG00000118382, Glo1, Gm50242, Wdr4, Gm50103, Ndufv3, Sik1, Hsf2bp, Rrp1b, Brd4, Gm26549, Akap8l,
ENSMUSG00000084600, Zfp871, ENSMUSG00000091968, Zfp799, Cyp4f41-ps, Zfp472, Zfp763, Zfp81, Hsd17b8, Pbx2, Snord52, H2-D1, H2-Q1, H2-Q3, H2-Q5, H2-Q6, H2-Q7, Gm20530, Ppp1r11, 2410137M14Rik, Or11a4, Cenpq, Mmut, Cd2ap, Tnfrsf21,
Pla2g7, Slc25a27, Cyp39a1, Runx2, Supt3, Cdc5l, B230354K17Rik, Aars2, Hsp90ab1, Gm41584, Vegfa, Mrps18a, Polh, Xpo5, Polr1c, Yipf3, Dlk2, Zfp318, Dnph1, Ptk7, Rrp36, Mea1, Klhdc3, Ppp2r5d, Pex6,
Cnpy3, Rpl7l1, Prph2, Mrps10, AI661453, Ccnd3, Tomm6, Tomm6os, Frs3, Gm21981, Mdfi, Nfya, Oard1, Lrfn2, Kif6, ENSMUSG00000117009, Dazl, Tbc1d5, ENSMUSG00000117111, Rab5a, Zfp119a, Zfp959, Zfp119b, Yju2, Gm16712,
Mpnd, Chaf1a, Sema6b, ENSMUSG00000106418, A230051N06Rik, Fem1a, Plin3, Uhrf1, Kdm4b, Ptprs, Rpl36, Lonp1, Ranbp3, Rfx2, Mllt1, Clpp, Gtf2f1, ENSMUSG00000109739, Slc25a23, Tnfsf9, Gm11110, Trip10, Fbxl17, Fer, A930002H24Rik,
Pja2, Man2a1, Vapa, Ralbp1, ENSMUSG00000117335, Twsg1, Ankrd12, Ndufv2, Washc1, Mtcl1, Gm49937, Rab12, Lama1, Arhgap28, Zbtb14, ENSMUSG00000073374, Gm20703, Tgif1, Myl12b, Myl12a, Gm49909, Lpin2, Smchd1, Ndc80, Mettl4-ps1,
Spdya, Spdyaos, Wdr43, ENSMUSG00000117637, Ypel5, Lbh, Ehd3, Dpy30, Spast, Slc30a6, Yipf4, Birc6, Ttc27, Ltbp1, Rasgrp3, Fam98a, Fez2, Strn, Heatr5b, Gpatch11, Eif2ak2, Cebpzos, Prkd3, Cdc42ep3, Gm17315,
Rmdn2, Atl2, Hnrnpll, Gemin6, Arhgef33, Gm10190, Tmem178, Thumpd2, Eml4, Cox7a2l, Mta3, ENSMUSG00000117446, Gm19696, Zfp36l2, Thada, Plekhh2, 1110020A21Rik, Prepl, Camkmt, Epas1, Rhoq, Socs5, Calm2, ENSMUSG00000117486, ENSMUSG00000117414,
Msh2, Gm50040, Msh6, Ppp1r21, Mettl4, 2700099C18Rik, Bambi, Map3k8, 4833419F23Rik, Gm50096, Mtpap, Jcad, Svil, Zfp438, Kif5b, ENSMUSG00000117519, Epc1, Mir1893, Gm28529, Rab18, Mkx, ENSMUSG00000117356, Gm18763, Wac, ENSMUSG00000117505,
Ccny, Colec12, Thoc1, Usp14, Rock1, Greb1l, Snrpd1, Cables1, ENSMUSG00000097440, Gprasp3, Riok3, Rmc1, Npc1, Ankrd29, Cabyr, Gm49970, Zfp521, Ss18, Psma8, Taf4b, Kctd1, 4921533I20Rik, B4galt6, Trappc8, Rnf138,
Garem1, Zscan30, Zfp35, Galnt1, Slc39a6, Elp2, Fhod3, ENSMUSG00000054745, Tpgs2, AW554918, Gm16558, Pik3c3, Slc25a46, ENSMUSG00000092124, Sap130, Ammecr1l, Polr2d, Gm26533, Wdr33, Sft2d3, Map3k2, Ercc3, Bin1, ENSMUSG00000097413, Gypc,
Wdr36, Gm10548, Srp19, Reep5, Fam13b, Brd8, Kif20a, Cdc23, Kdm3b, Egr1, Etf1, Hspa9, Ctnna1, Sil1, Gm50149, Snhg4, Matr3, Paip2, Gm50163, Ube2d2a, Gm41693, Nrg2, Pura, Pfdn1, Hbegf,
Sra1, Slc35a4, Apbb3, Tmco6, Hars1, Hars2, Zmat2, ENSMUSG00000065145, Taf7, Pcdhga1, Gm37118, Pcdhgb5, Pcdhga11, Pcdhga12, Diaph1, Rell2, Dele1, 1700086O06Rik, Gnpda1, Ndfip1, Arhgap26, Yipf5, Lars1, Rbm27, Gm4013,
Tcerg1, Stk32a, Dcp2, Kcnn2, ENSMUSG00000118074, Pggt1b, Ccdc112, Fem1c, Tmed7, Cdo1, Ap3s1, Atg12, Commd10, ENSMUSG00000117588, Sema6a, ENSMUSG00000117765, Dtwd2, Gm16283, Tnfaip8, ENSMUSG00000086600, Srfbp1, Sncaip, Snx2, Ppic, Prdm6,
Csnk1g3, Phax, Aldh7a1, Lmnb1, Marchf3, Megf10, Slc12a2, Chsy3, Smim3, Dctn4, Rbm22, Rps14, Tcof1, Hmgxb3, Slc26a2, Ppargc1b, Pcyox1l, Grpel2, 1500015A07Rik, Afap1l1, Adrb2, Gm9949, Fbxo38, Spink10, Napg,
Piezo2, St8sia3os, Fech, Nars1, Nedd4l, Malt1, Sec11c, Ccbe1, Gm15958, Chmp1b, Gm50169, Mppe1, Impa2, Afg3l2, Prelid3a, Ptpn2, Cep192, 4930549G23Rik, Rnmt, Mims1, Poli, Mex3c, Smad4, Elac1, Me2,
Mapk4, Gm9925, Cxxc1, Mbd1, Acaa2, ENSMUSG00000088689, Gm23119, Rpl17, Gm23301, Snord58b, BC031181, Gm50313, Dym, Smad7, Gm20544, Ctif, Smad2, Ier3ip1, ENSMUSG00000117732, Katnal2, Pias2, Ark2n, ENSMUSG00000056682, A330094K24Rik, Pard6g,
Adnp2, Rbfa, Naa12, Txnl4a, Hsbp1l1, Ctdp1, Atp9b, Gm50292, Galr1, Zfp236, Gm10524, ENSMUSG00000117888, Zfp407, Cyb5a, Socs6, Rttn, Mir6359, Tmx3, Mrpl21, Ighmbp2, Tesmin, Ppp6r3, ENSMUSG00000117739, Kmt5b, ENSMUSG00000024869,
Gm16312, Nudt8, 4833408A19Rik, Ndufv1, ENSMUSG00000117718, Ankrd13d, Grk2, Rhod, A930001C03Rik, 2010003K11Rik, Rce1, Top6bl, Rbm4b, Rbm4, Zdhhc24, Bbs1, Rab1b, Pacs1, Sf3b2, Gm50203, ENSMUSG00000118263, Eif1ad, Banf1, Sart1, ENSMUSG00000117959,
Drap1, AI837181, Fosl1, Fibp, ENSMUSG00000117966, Kat5, Rela, Fam89b, Scyl1, ENSMUSG00000098974, Slc25a45, Dpf2, Gm42067, Mrpl49, Fau, Znhit2, Tm7sf2, Sac3d1, Arl2, Majin, Ehd1, Gm14963, Sf1, ENSMUSG00000079467, Nrxn2,
Rps6ka4, Gpr137, Bad, Stip1, Otub1, Spindoc, ENSMUSG00000099923, Zfta, Rtn3, Atl3, Plaat3, Wdr74, Stx5a, Tex54, Nxf1, Tmem223, Tmem179b, ENSMUSG00000118261, Zbtb3, Hnrnpul2, Ttc9c, Ubxn1, Uqcc3, Snora57, 1810009A15Rik,
Mir5136, Gm49416, Ints5, Ganab, B3gat3, Mta2, ENSMUSG00000114220, Tut1, Eef1g, Ahnak, Asrgl1, ENSMUSG00000024658, Fth1, Fads2, Fen1, Tmem258, Sdhaf2, Cpsf7, Tmem216, Ddb1, Tkfc, Tmem132a, Tmem109, Prpf19, Ccdc86,
Mrpl16, Patl1, Tle4, Psat1, Cep78, C130060C02Rik, Gnaq, Gcnt1, Rfk, Ostf1, Nmrk1, Carnmt1, D030056L22Rik, Zfand5, Gda, C330002G04Rik, Klf9, Smc5, Pabir1, Zng1, Dock8, Kank1, Dmrt3, Dmrt2, 2610016A17Rik,
Vldlr, Rfx3, D930032P07Rik, Slc1a1, Gm9895, Rcl1, Jak2, Ric1, A930007I19Rik, Ermp1, Brd10, Ranbp6, Uhrf2, Gldc, Dkk1, Cstf2t, Sgms1, Minpp1, Gm54639, Atad1, Pten, Rnls, Pank1, ENSMUSG00000093373, Rpp30,
Pcgf5, Ppp1r3c, Fgfbp3, Btaf1, Marchf5, Kif11, Hhex, Gm38345, Cyp26a1, Fra10ac1, Slc35g1, Plce1, Noc3l, Tbc1d12, Hells, Sorbs1, Aldh18a1, Gm27042, Tctn3, Entpd1, Ccnj, Zfp518a, Mir8092, Tm9sf3, Lcor,
Arhgap19, Frat1, Frat2, Rrp12, Pgam1, Mms19, Ubtd1, Hoga1, Pi4k2a, Avpi1, Marveld1, Sfrp5, Crtac1, Hps1, Gm16244, Cnnm1, Gm47936, Cutc, Cox15, Dnmbp, Chuk, Cwf19l1, Bloc1s2, Sec31b, Pax2,
1700039E22Rik, Slf2, Lzts2, Kazald1, Btrc, ENSMUSG00000114673, Hps6, Ldb1, Pprc1, Nolc1, Cuedc2, Slc68a1, Sufu, Arl3, Sfxn2, Borcs7, Cnnm2, Nt5c2, Ina, Pcgf6, Taf5, Pdcd11, Atp5mk, Neurl1a, Stn1,
Sfr1, Cfap43, Gsto1, Gsto2, AA387883, Smndc1, ENSMUSG00000117768, 4833407H14Rik, Dusp5, Smc3, Gm50402, Pdcd4, Gpam, ENSMUSG00000118099, Acsl5, Zdhhc6, Vti1a, Tcf7l2, Ccdc186, Ablim1, Fhip2a, B230217O12Rik, Atrnl1, Gfra1, Shtn1,
ENSMUSG00000053117, ENSMUSG00000043623, Fam204a, Nanos1, Eif3a, Prdx3, Grk5, Fam171a1, Nmt2, Rpp38, Dclre1c, Suv39h2, Fam107b, Sephs1, ENSMUSG00000086670, Optn, Nudt5, Cdc123, Sec61a2, ENSMUSG00000085818, Usp6nl, ENSMUSG00000118578, Taf3, ENSMUSG00000103570, Pfkfb3,
Gm37975, Rbm17, Il15ra, Ankrd16, Itga8, Mindy3, Pter, Stam, Stamos, Cacnb2, ENSMUSG00000075525, Arl5b, Nsun6, Nebl, Skida1, Mir7655, Mllt10, Dnajc1, Commd3, 4930426L09Rik, Pip4k2a, Msrb2, Gm13344, Otud1, Arhgap21,
Gm13375, Abi1, Acbd5, Yme1l1, Mastl, Spopl, Ehmt1, Zmynd19, Dph7, Mrpl41, Nrarp, Nelfb, Tubb4b, Ndor1, Tmem203, Tprn, Anapc2, Ssna1, Man1b1, Sapcd2, Entpd2, Abca2, C8g, Fbxw5, Traf2,
Edf1, Phpt1, Rabl6, Bmyc, Camsap1, Tmem250, Gpsm1, Dnlz, Snapc4, Pmpca, Entr1, Inpp5e, Sec16a, 0610009E02Rik, Egfl7, Gm20532, Agpat2, Snora17, Snhg7os, Surf6, Med22, Rpl7a, Gm23969, Surf4, Stkld1,
Rexo4, Cacfd1, ENSMUSG00000076364, Wdr5, Col5a1, ENSMUSG00000085766, Olfm1, Mrps2, Ralgds, Gtf3c5, Tsc1, Ak8, Spaca9, Ttf1, Rapgef1, Coq4, Urm1, Mir219a-2, Mir219b, Cercam, Odf2, Gle1, Sptan1, Zer1, Tbc1d13,
Endog, Spout1, Kyat1, Lrrc8a, ENSMUSG00000100747, Nup188, Dolk, Miga2, Ier5l, 1700001O22Rik, Ntmt1, Tor1b, Tor1a, BC005624, Usp20, Fnbp1, Gpr107, D330023K18Rik, Ncs1, Ass1, Exosc2, Abl1, Gm13427, LOC139307843, Nup214,
Pomt1, ENSMUSG00000086216, Swi5, Golga2, Ptges2, Gm37169, Fpgs, Cdk9, Mir2861, Mir3960, Sh2d3c, Tor2a, Ttc16, Ptrh1, Lrsam1, Rpl12, Slc2a8, Zbtb34, ENSMUSG00000085742, Zbtb43, Mvb12b, Gapvd1, Rabepk, Fbxw2, Psmd5,
Cntrl, Rab14, Stom, ENSMUSG00000081421, Morn5, Ndufa8, Mrrf, Rbm18, Or1j9-ps1, Pdcl, Rc3h2, Rabgap1, Zbtb26, Zbtb6, Strbp, Dennd1a, Gm27197, Psmb7, Rpl35, Arpc5l, Golga1, Scai, Ppp6c, Qtman, Zeb2,
Acvr2a, Orc4, Mbd5, Epc2, Mmadhc, Gm13483, Rnd3, Rbm43, Arl5a, A430018G15Rik, Stam2, Fmnl2, Arl6ip6, Prpf40a, Rprm, Galnt13, Nr4a2, Pkp4, Ccdc148, Tanc1, Baz2b, ENSMUSG00000086603, Marchf7, Ly75, Gm13580,
Rbms1, Psmd14, Dpp4, Gm13565, Gca, Fign, Grb14, Cobll1, ENSMUSG00000086881, Ttc21b, Stk39, Cers6, Spc25, Lrp2, Bbs5, Ppig, Klhl23, Ssb, Mettl5, ENSMUSG00000085735, Ubr3, Gorasp2, Gm26558, Tlk1, Dcaf17,
Mettl8, Dync1i2, Hat1, Metap1d, Itga6, Map3k20, Cdca7, Sp3, Gm11084, Ola1, Scrn3, Cirsr, Gpr155, ENSMUSG00000087176, Chrna1os, Chn1, Atf2, Lnpk, ENSMUSG00000087205, Hoxd13, Hoxd8, ENSMUSG00000052371, Hoxd3, Hoxd1, Gm13652,
ENSMUSG00000100303, Hnrnpa3, Gm24574, Agps, Rbm45, Osbpl6, Plekha3, Cwc22, Ube2e3, Neurod1, Dnajc10, Nckap1, Zc3h15, Itgav, Fam171b, Tfpi, Btbd18, Selenoh, Med19, Tmx2, Gm28635, Zdhhc5, Clp1, ENSMUSG00000097187, Serping1,
Ube2l6, Timm10, Ssrp1, P2rx3, ENSMUSG00000080752, Ptprj, Fnbp4, Kbtbd4, Ndufs3, Psmc3, Gm13778, Slc39a13, Mybpc3, Ddb2, Arfgap2, Ckap5, Arhgap1, Zfp408, Harbi1, Atg13, Dgkz, ENSMUSG00000087018, Gm13780, Pex16, Prdm11,
Ext2, Accs, Alkbh3, Hsd17b12, Ttc17, 2810002D19Rik, Api5, Iftap, Traf6, Prr5l, Commd9, Trim44, Nat10, Lmo2, Fbxo3, 4931422A03Rik, Cd59a, Hipk3, ENSMUSG00000082379, Cstf3, Tcp11l1, Depdc7, Qser1, Prrg4, Eif3m,
Wt1, Wt1os, Elp4, Immp1l, Dnajc24, ENSMUSG00000074981, Arl14ep, Kif18a, Lin7c, Ccdc34, Lpcat4, Nop10, Emc4, Katnbl1, Emc7, Scg5, Arhgap11a, Aqr, Dph6, Gm13972, Cdin1, Gm13977, ENSMUSG00000103562, Spred1, Fsip1,
Gpr176, Eif2ak4, Bub1b, Inafm2, Disp2, Knstrn, Ivd, Ccdc32, Rpusd2, Rmdn3, Gchfr, Vps18, Chac1, Ino80, Oip5os1, Rtf1, Rpap1, Mapkbp1, Gm28042, ENSMUSG00000087458, Jmjd7, Ehd4, Vps39, Snap23, Haus2,
Lrrc57, Cdan1, AV039307, Ttbk2, Ubr1, Ccndbp1, Mapda, Lcmt2, Tubgcp4, Zscan29, Trp53bp1, Ppip5k1, Pdia3, Catsper2, Gm22953, Hypk, Serinc4, Frmd5, Golm2, Gm14019, Eif3j1, ENSMUSG00000104603, Spg11, B2m, Spata5l1,
Bloc1s6, Bloc1s6os, Myef2, Dut, Cep152, Shc4, Eid1, Secisbp2l, Cops2, Galk2, Dtwd1, Fam227b, Slc27a2, Gabpb1, ENSMUSG00000098024, Usp8, Sppl2a, Ap4e1, Ncaph, Snrnp200, 1810024B03Rik, Ciao1, Tmem127, Adra2b, Fahd2a,
Kcnip3, Mall, Mtln, Bub1, Bcl2l11, Mertk, Tmem87b, Zc3h6, Gm10762, ENSMUSG00000087151, Polr1b, Chchd5, Slc20a1, Gm56350, Ckap2l, Gm14023, Sirpa, Nop56, Ptpra, Mrps26, 4930473A02Rik, Oxt, Ubox5, Fastkd5, Lzts3,
Itpa, Slc4a11, Dnaaf9, Atrn, ENSMUSG00000085566, Adissp, ENSMUSG00000087405, Cenpb, Spef1, Cdc25b, Pank2, Rnf24, Smox, Adra1d, 5330413P13Rik, Prnp, Prn, Tmem230, Pcna, ENSMUSG00000087377, Cds2, Shld1, Gm22245, Chgb, Mcm8,
Trmt6, Crls1, Gm14104, Tmx4, Plcb1, Gm14209, Gm36967, Jag1, Macrod2, Flrt3, Kif16b, Snrpb2, Bfsp1, Dstn, Rrbp1, Gm26165, Gm11688, Snx5, Mgme1, Kat14, Pet117, Polr3f, Dzank1, Sec23b, Dtd1,
Slc24a3, Naa20, Crnkl1, Cfap61, Ralgapa2, Kiz, Xrn2, ENSMUSG00000098763, Pax1dt, Nxt1, Gzf1, Napb, Cstdc2, Syndig1, Zfp442, Apmap, Gins1, Ninl, Nanp, Nsfl1c, Fkbp1a, ENSMUSG00000087433, Srxn1, Tcf15, Tbc1d20,
6820408C15Rik, Zcchc3, H13, Mcts2, Bcl2l1, Foxs1, Pdrg1, Tm9sf4, Kif3b, Nol4l, Mapre1, Bpifb5, Cbfa2t2, Necab3, Zfp341, ENSMUSG00000097602, Chmp4b, Raly, Eif2s2, Ahcy, ENSMUSG00000109877, Itch, Dynlrb1, Ncoa6, Acss2,
Gss, ENSMUSG00000085010, Trpc4ap, Edem2, Mmp24, Mmp24os1, Uqcc1, Cep250, Cpne1, Rbm12, Gm28036, Nfs1, Romo1, Rbm39, Phf20, Norad, Epb41l1, 4930405A21Rik, Tgif2, 5730471H19Rik, Rab5if, 5430405H02Rik, Ndrg3, Mtcl2, Rbl1,
Rpn2, Mroh8, Manbal, Blcap, Ctnnbl1, Bpi, Snhg17, Ralgapb, Actr5, Sack1d, Mafb, Top1, Zhx3, Srsf6, Ift52, Mybl2, Oser1, ENSMUSG00000099632, Fitm2, ENSMUSG00000053353, Ttpal, Serinc3, 0610039K10Rik, Tomm34, Stk4,
Sdc4, Sys1, Gm14302, Gm20458, Dnttip1, Wfdc3, Ube2c, Snx21, Zswim1, Ctsa, Neurl2, Pcif1, Slc12a5, Ncoa5, Cdh22, Trp53rka, Zmynd8, Ncoa3, Gm11464, Trp53rkb, Arfgef2, Cse1l, Stau1, Ddx27, ENSMUSG00000083661,
Slc9a8, Spata2, Ube2v1, Ptpn1, Pard6b, Gm52960, ENSMUSG00000087648, Adnp, Mocs3, Dpm1, ENSMUSG00000093752, Atp9a, Zfp217, Cyp24a1, Pfdn4, Aurka, Cstf1, Rtf2, LOC118568483, Bmp7, Rae1, Rbm38, Gm20490, Stx16, Gnas,
Gnasas1, ENSMUSG00000098342, ENSMUSG00000098535, Gm14410, Taf4, 4921531C22Rik, Lsm14b, Psma7, Ss18l1, Gata5, Slco4a1, Mrgbp, Tcfl5, Ythdf1, Nkain4, Gm14341, Arfgap1, Dnajc5, Prpf6, Pcmtd2, Polr3k, Pkia, Zfp704, Pag1, Fabp5,
Impa1, Zfand1, Chmp4c, Snx16, Lrrcc1, E2f5, Rbis, Ca13, Ca2, Ythdf3, Mir124a-2, Mir124-2hg, Cyp7b1, Mtfr1, ENSMUSG00000082766, ENSMUSG00000048106, Hps3, Tbl1xr1, Ect2, 1700125G22Rik, Nceh1, Fndc3b, Eif5a2, 1700112D23Rik, Rpl22l1,
ENSMUSG00000103827, ENSMUSG00000065361, ENSMUSG00000102505, Mynn, Lrriq4, Sec62, ENSMUSG00000097786, Gpr160, Phc3, Prkci, Skil, Zmat3, Pik3ca, Zfp639, Mfn1, Actl6a, Usp13, Fxr1, Gm43077, Sox2, Gm6639, Atp11b, Dcun1d1, ENSMUSG00000085655, Mccc1,
Mccc1os, Acad9, Zfp267, Exosc9, Ccna2, Afg2a, Nudt6, Spry1, Gm42922, Gm5148, Ankrd50, Intu, Plk4, Pgrmc2, Jade1, ENSMUSG00000103843, D3Ertd751e, Sclt1, Pcdh10, 2610316D01Rik, Pabpc4l, Mir6379, Elf2, Ndufc1, Naa15,
Rab33b, Setd7, 5031434O11Rik, Lhfpl6, Gm42901, Supt20, Exosc8, Alg5, Sertm1, Spart, Nbea, Commd2, ENSMUSG00000106553, Selenot, Mbnl1, P2ry1, ENSMUSG00000102564, Dhx36, Plch1, Miso1, Slc33a1, Gmps, Ssr3, ENSMUSG00000048916, Tiparp,
ENSMUSG00000103620, Ccnl1, Gm37305, Rsrc1, Gfm1, Lxn, 1110032F04Rik, Gm17641, Ift80, Smc4, Trim59, Kpna4, Ppm1l, Nmd3, Bche, Serpini1, Pdcd10, Golim4, Rapgef2, 6430573P05Rik, Fnip2, 4930589L23Rik, Ppid, Pdgfc, Plrg1,
Tlr2, Tmem131l, Mnd1, Trim2, Fhdc1, Fbxw7, Gatb, ENSMUSG00000085527, Glt28d2, Gm37240, ENSMUSG00000106508, Prss48, Dclk2, Cd1d1, Kirrel1, Etv3, Arhgef11, ENSMUSG00000093230, Pear1, Prcc, Hdgf, 1700113A16Rik, Cct3, Tsacc, Glmp,
Smg5, Pmf1, Lmna, Mex3a, Khdc4, Gm43714, Msto1, Ash1l, Dap3, Clk2, Scamp3, Entrep3, ENSMUSG00000086718, Mtx1, Krtcap2, Trim46, Dpm3, Zbtb7b, Flad1, Cks1b, Shc1, Pygo2, Chrnb2, Ube2q1, 4632404H12Rik,
Il6ra, Gm42809, Ltap1, Ubap2l, Gm53012, Tpm3, Rab13, Rps27, Jtb, Slc39a1, Dennd4b, Gatad2b, ENSMUSG00000105350, Ints3, Npr1, Ilf2, Snapin, S100a3, S100a6, Crnn, S100a11, Tdrkh, ENSMUSG00000097515, Gm42463, Mrpl9,
Oaz3, Tuft1, ENSMUSG00000085250, Pogz, Rfx5, Psmd4, Vps72, Lysmd1, Scnm1, Cers2, ENSMUSG00000093424, Setdb1, Ensa, Mcl1, Tars2, Prpf3, Gm26594, Mrps21, C920021L13Rik, Aph1a, Anp32e, Mtmr11, Sf3b4, ENSMUSG00000097204, Bola1,
H2ac21, H2bc21, H2ac20, Gm15444, ENSMUSG00000106431, H2ac19, H3c15, Gm20632, ENSMUSG00000106587, H2ac18, Gm20634, ENSMUSG00000105610, Gm42743, H2bc18, Gm20628, Polr3gl, Rbm8a, 6330549D23Rik, Pex11b, Gm42957, Rnf115, Polr3c, Gphr, Gja5, Bcl9,
Sec22b, Gm15999, Notch2, Wars2, Tbx15, Gdap2, Wdr3, Ttf2, Ptgfrn, Igsf3, Atp1a1, Vangl1, ENSMUSG00000089916, Csde1, Bcas2, Trim33, Lrig2, ENSMUSG00000105659, Slc16a1, Mov10, St7l, Capza1, Cttnbp2nl, Ddx20, Rap1a,
Dram2, Cept1, Lrif1, Lamtor5, Strip1, ENSMUSG00000078604, Ahcyl1, ENSMUSG00000106426, ENSMUSG00000089664, Gstm1, Gstm4, Ampd2, Gnai3, Gm12524, Atxn7l2, Psma5, ENSMUSG00000085102, Sort1, Psrc1, Gm12522, Gm43435, Tmem167b, Taf13, Wdr47, Gpsm2,
Stxbp3, Prpf38b, Ntng1, ENSMUSG00000105509, Rnpc3, S1pr1, Gm9889, Extl2, Slc30a7, Cdc14a, Sass6, Trmt13, Slc72a1, Slc35a3, Agl, Plppr5, Snx7, Ptbp2, Rwdd3, Cnn3, Gm42928, F3, Gm43823, Abcd3, Arhgap29,
Gm43157, Gclm, Dnttip2, Fnbp1l, Gm43568, Arln, 4933405D12Rik, Usp53, Synpo2, Sec24d, Snora24, ENSMUSG00000104960, Tram1l1, Ugt8a, Larp7, Zgrf1, Ap1ar, Gm43653, Fam241a, Pitx2, Egf, Sec24b, Rpl34, Gm42997, Lef1,
Npnt, Ints12, Gstcd, Ppa2, Gm43254, Cxxc4, Mir1895, ENSMUSG00000097911, Cenpe, Bdh2, Cisd2, Ube2d3, 4930539J05Rik, Ppp3ca, Ddit4l, H2az1, ENSMUSG00000105676, Lamtor3, Gm43689, Trmt10a, Mttp, Adh5, Tspan5, Rap1gds1, Stpg2,
Unc5c, ENSMUSG00000089737, Kyat3, Gtf2b, Pkn2, 9530052C20Rik, Gm43646, Lmo4, Selenof, Hs2st1, Odf2l, Znhit6, Ccn1, ENSMUSG00000097183, Bcl10, 2410004B18Rik, Syde2, Ssx2ip, Ctbs, Spata1, Gng5, Rpf1, Prkacb, Nexn, Miga1,
Usp33, Zzz3, Ak5, AI115009, Pigk, Rabggtb, ENSMUSG00000065463, Gm43400, Lrriq3, Fpgt, Srsf11, Lrrc40, Gm43362, Tmem68, Tgs1, Rps20, Gm24016, Bpnt2, Ubxn2b, Sdcbp, ENSMUSG00000086052, Rab2a, Asph, ENSMUSG00000092724, Cfap418,
ENSMUSG00000106355, Plekhf2, Ndufaf6, Ccne2, Ints8, Dpy19l4, Virma, Rad54b, Gem, Pdp1, 1700123M08Rik, Tmem67, Otud6b, Pip4p2, Necab1, Calb1, Decr1, Nbn, Osgin2, Ripk2, Parail, Mmp16, Cpne3, Wwp1, Ttpa,
Nkain3, Ccnc, Usp45, Coq3, Faxc, Fbxl4, Ndufaf4, ENSMUSG00000046219, Gm11906, Ufl1, Fut9, Manea, Epha7, Map3k7, Bach2, Casp8ap2, Mdn1, Lyrm2, ENSMUSG00000094344, Ube2j1, 4933421O10Rik, Pm20d2, Pnrc1, Rngtt, Gm11934,
Akirin2, Rars2, Orc3, Slc35a1, Smim8, Mob3b, C9orf72, ENSMUSG00000084828, Tzmp1, Topors, Tmem215, Smu1, B4galt1, Bag1, Chmp5, Nfx1, Ubap2, Kif24, Nudt2, Fam219a, Dnai1, Rpp25l, Dctn3, Sigmar1, Vcp,
Fancg, Pigo, Stoml2, Atosb, Unc13b, Rusc2, Tesk1, Ccdc107, Rmrp, Tpm2, Tln1, Creb3, Gba2, Rgp1, Hint2, Reck, Glipr2, Ccin, Clta, Rnf38, Zcchc7, Polr1e, Exosc3, Dcaf10, Shb,
Ncbp1, Tstd2, Xpa, Trmo, Anp32b, Nans, Trim14, Gm16731, Tbc1d2, Tgfbr1, Alg2, Sec61b, Stx17, Tex10, Msantd3, Tmeff1, Pgap4, Rnf20, Nipsnap3b, Fktn, Tal2, Tmem38b, Rad23b, ENSMUSG00000084144, Gm12510,
Elp1, Abitram, Ctnnal1, Epb41l4b, ENSMUSG00000085654, Ptpn3, Pakap, Txn1, Ecpas, Ptgr1, Dnajc25, ENSMUSG00000092345, Gng10, Ugcg, Ptbp3, ENSMUSG00000046145, E130308A19Rik, Inip, Snx30, Mup6, Slc31a1, Fkbp15, Prpf4, Cdc26, Wdr31

Transcription factor: Rara (retinoic acid receptor, alpha)
